Organism: Rattus norvegicus
Source: Gene Ontology annotations
Aspect: biological process
Further genes annotated only to more specific terms: 471
Evidence codes: IEA electronic annotation

Genes annotated directly (1):
- Prps1l1 (phosphoribosyl pyrophosphate synthetase 1-like 1): involved in, IEA

GO term: organophosphate biosynthetic process
The chemical reactions and pathways resulting in the biosynthesis of deoxyribose phosphate, the phosphorylated sugar 2-deoxy-erythro-pentose.
Identifier: GO:0090407
Parent terms: is a biosynthetic process; is a organophosphate metabolic process
Child terms with annotated genes: phospholipid biosynthetic process (190); thiamine diphosphate biosynthetic process (6); molybdopterin cofactor biosynthetic process (6); inositol phosphate biosynthetic process (13); phosphagen biosynthetic process (4); pyridoxal 5'-phosphate biosynthetic process (3); glyceraldehyde-3-phosphate biosynthetic process (5); glycerol-3-phosphate biosynthetic process (5); deoxyribose phosphate biosynthetic process (18); ribose phosphate biosynthetic process (135); carbamoyl phosphate biosynthetic process (1); D-xylulose 5-phosphate biosynthetic process (1); nucleoside phosphate biosynthetic process (246)
